Therapeutic Target Database, literature-reported target

Drugs by highest clinical status
Investigative: OAADPR (activator); ADP ribose (activator); GEA 3162 (activator); cADPR (activator); NAADP (activator); ACAA (blocker (channel blocker)); 2-APB (blocker (channel blocker))

Function: Isoform 1: Nonselective, voltage-independent cation channel that mediates Na(+) and Ca(2+) influx, leading to increased cytoplasmic Ca(2+) levels. Functions as ligand-gated ion channel. Binding of ADP-ribose to the cytoplasmic Nudix domain causes a conformation change; the channel is primed but still requires Ca(2+) binding to trigger channel opening. Extracellular calcium passes through the channel and increases channel activity. Contributes to Ca(2+) release from intracellular stores in response to ADP-ribose. Plays a role in numerous processes that involve signaling via intracellular Ca(2+) levels (Probable). Besides, mediates the release of lysosomal Zn(2+) stores in response to reactive oxygen species, leading to increased cytosolic Zn(2+) levels. Activated by moderate heat (35 to 40 degrees Celsius). Activated by intracellular ADP-ribose, beta-NAD (NAD(+)) and similar compounds, and by oxidative stress caused by reactive oxygen or nitrogen species. The precise physiological activators are under debate; the true, physiological activators may be ADP-ribose and ADP-ribose-2'-phosphate. Activation by ADP-ribose and beta-NAD is strongly increased by moderate heat (35 to 40 degrees Celsius). Likewise, reactive oxygen species lower the threshold for activation by moderate heat (37 degrees Celsius). Plays a role in mediating behavorial and physiological responses to moderate heat and thereby contributes to body temperature homeostasis. Plays a role in insulin secretion, a process that requires increased cytoplasmic Ca(2+) levels (By similarity). Required for normal IFNG and cytokine secretion and normal innate immune immunity in response to bacterial infection. Required for normal phagocytosis and cytokine release by macrophages exposed to zymosan (in vitro). Plays a role in dendritic cell differentiation and maturation, and in dendritic cell chemotaxis via its role in regulating cytoplasmic Ca(2+) levels (By similarity). Plays a role in the regulation of the reorganization of the actin cytoskeleton and filopodia formation in response to reactive oxygen species via its role in increasing cytoplasmic Ca(2+) and Zn(2+) levels. Confers susceptibility to cell death following oxidative stress.
Class: Transient receptor potential catioin channel
Synonyms: TrpC7; Transient receptor potential melastatin 2; Transient receptor potential channel 7; Transient receptor potential cation channel subfamily M member 2; LTrpC2; LTrpC-2; Estrogen-responsive element-associated gene 1 protein; EREG1
Gene: TRPM2
Target: Long transient receptor potential channel 2 (TRPM2)
